GO term: mitochondrial tyrosyl-tRNA aminoacylation
Species: Saccharomyces cerevisiae S288C
Database: Gene Ontology annotations
Description: The process of coupling tyrosine to tyrosyl-tRNA in a mitochondrion, catalyzed by tyrosyl-tRNA synthetase. In tRNA aminoacylation, the amino acid is first activated by linkage to AMP and then transferred to either the 2'- or the 3'-hydroxyl group of the 3'-adenosine residue of the tRNA.
Identifier: GO:0070184
Parent terms: is a tyrosyl-tRNA aminoacylation; is a tRNA aminoacylation for mitochondrial protein translation
Aspect: biological process
Evidence codes: IBA biological aspect of ancestor; IGI genetic interaction

Genes annotated directly (1):
- MSY1 (tyrosine--tRNA ligase MSY1): involved in, IGI with UniProtKB:P0AGJ9 PMID:3315228; IBA
